Organism: Mus musculus
Source: Alliance of Genome Resources disease annotations
Evidence codes: IEA electronic annotation

Associated genes (1):
- Cad (carbamoyl-phosphate synthetase 2, aspartate transcarbamylase, and dihydroorotase): implicated via orthology, IEA based on CAD (Hsa)

Disease: developmental and epileptic encephalopathy 50
A developmental and epileptic encephalopathy characterized by delayed psychomotor development, early-onset seizures, severe developmental regression, and normocytic anemia that has material basis in homozygous or compound heterozygous mutation in the CAD gene on chromosome 2p23.
Identifier: DOID:0080419
Synonyms: carbohydrate deficient glycoprotein syndrome type Iz; CDG1Z; CDG-Iz; CDG syndrome type Iz; congenital disorder of glycosylation type 1Z; congenital disorder of glycosylation type Iz
Parent terms: is a early infantile epileptic encephalopathy; is a autosomal recessive disease; is a developmental and epileptic encephalopathy; is a congenital disorder of glycosylation
